HPO Gene-Disease Associations
Organism: Homo sapiens
Source: Harmonizome
Phenotype-causing gene mutations of human phenotypes from disease knowledgebases

esophageal stenosis: COL7A1, DKC1, NOP10
  An abnormal narrowing of the lumen of the esophagus. (Human Phenotype Ontology, HP_0010450)
recurrent burkholderia cepacia infections: CYBA, CYBB, NCF1, NCF2
  Increased susceptibility to infections with Burkholderia cepacia, as manifested by recurrent episodes of infection with this agent. (Human Phenotype Ontology, HP_0002842)
retinal exudate: CTC1, FZD4, LRP5, NDP, TINF2, TREX1
  Fluid which has escaped from retinal blood vessels with a high concentration of lipid, protein, and cellular debris with a typically bright, reflective, white or cream colored appearance on the surface of the retina. (Human Phenotype Ontology, HP_0001147)
reduced number of corneal endothelial cells: VSX1
  A reduction in the number of corneal endothelial cells. (Human Phenotype Ontology, HP_0011491)
midclavicular hypoplasia: PORCN
  Underdevelopment of the middle portion of the clavicle. (Human Phenotype Ontology, HP_0006608)
short nasal bridge: POMGNT1
curly eyelashes: ABCC9, NIPBL
  Abnormally curly or curved eyelashes. (Human Phenotype Ontology, HP_0007665)
spinocerebellar tract degeneration: ATXN1, ATXN2, ATXN3, GCLC, MAN2B1, PLP1
decreased palmar creases: PIEZO2, PLOD3
  Poorly defined or shallow palmar creases. (Human Phenotype Ontology, HP_0006184)
crumpled ear: FBN2
  Distortion of the course of the normal folds of the ear and the appearance of supernumerary crura and folds. (Human Phenotype Ontology, HP_0009901)
specific anti-polysaccharide antibody deficiency: WAS
  The presence of normal overall immunoglobulin levels with deficiency of specific immunoglobulins directed against bacterial polysaccharides. (Human Phenotype Ontology, HP_0002848)
congenital localized absence of skin: COL7A1, LAMA3, LAMB3, LAMC2
developmental stagnation at onset of seizures: ST3GAL5
  A cessation of the development of a child in the areas of motor skills, speech and language, cognitive skills, and social and/or emotional skills, following the onset of epilepsy. (Human Phenotype Ontology, HP_0006834)
pear-shaped nose: KANSL1, TRPS1
renal cortical adenoma: CDC73
  The presence of an adenoma in the cortex of the kidney. (Human Phenotype Ontology, HP_0006735)
premature peripheral vascular disease: APOE
neoplasm of the ear: CHRNG, EYA1, HRAS, KARS1, NF2, VHL
  A tumor (abnormal growth of tissue) of the ear. (Human Phenotype Ontology, HP_0012780)
multiple cafe-au-lait spots: BRAF, BRIP1, FANCG, NF1
  The presence of six or more cafe-au-lait spots. (Human Phenotype Ontology, HP_0007565)
long fibula: DDR2
  Disproportionately long fibulae. (Human Phenotype Ontology, HP_0003085)
retinal neoplasm: CHEK2, RB1, TP53
  A tumor (abnormal growth of tissue) of the retina. (Human Phenotype Ontology, HP_0012777)
calcification of falx cerebri: ABCC6, COL11A1, DDR2, PTCH1, PTCH2, SUFU
  The presence of calcium deposition in the falx cerebri. (Human Phenotype Ontology, HP_0005462)
hypoplasia of proximal fibula: ATR
decreased activity of mitochondrial atp synthase complex: ATP5F1E
  A reduction in the activity of the mitochondrial proton-transporting ATP synthase complex, which makes ATP via oxidative phosphorylation, and is sometimes described as Complex V of the electron transport chain. (Human Phenotype Ontology, HP_0011925)
partial duplication of the distal phalanx of the 2nd finger: FGFR2, TWIST1
  Partial duplication of the distal phalanx of index finger, seen on x-rays as a broad and/or bifid phalanx. (Human Phenotype Ontology, HP_0009951)
muscle mounding: CAV3, CAVIN1
  Transient swelling of muscle induced by percussion. (Human Phenotype Ontology, HP_0003719)
fifth finger distal phalanx clinodactyly: GJA1
  Bending or curvature of the distal phalanx of little finger in the radial direction (i.e., towards the 4th finger). (Human Phenotype Ontology, HP_0005769)
left anterior fascicular block: SCN5A, TRPM4
  Conduction block in the anterior division of the left bundle branch of the bundle of His. (Human Phenotype Ontology, HP_0011711)
impaired distal tactile sensation: DCAF8, SETX
  A reduced sense of touch (tactile sensation) on the skin of the distal limbs. This is usually tested with a wisp of cotton or a fine camel's hair brush, by asking patients to say 'now' each time they feel the stimulus. (Human Phenotype Ontology, HP_0006937)
bicuspid pulmonary valve: TGFBR1, TGFBR2
  The presence of a bicuspid pulmonary valve. (Human Phenotype Ontology, HP_0005182)
ectodermal dysplasia: EDARADD, IKBKG, KRT85, MBTPS2, ORAI1, TP63
  Ectodermal dysplasia is a group of conditions in which there is abnormal development of the skin, hair, nails, teeth, or sweat glands. (Human Phenotype Ontology, HP_0000968)
